Organism: Homo sapiens
Source: Enrichr library lncHUB lncRNA Co-Expression
Set type: genes whose expression correlates most with the named gene across public RNA-seq samples
Resource: https://amp.pharm.mssm.edu/lnchub/

Genes (100):
- FAM221B (family with sequence similarity 221 member B)
- CABP1 (calcium binding protein 1)
- OR10K1 (olfactory receptor family 10 subfamily K member 1)
- KCNJ14 (potassium inwardly rectifying channel subfamily J member 14)
- ZNF483 (zinc finger protein 483)
- GOLGA8G (golgin A8 family member G)
- CMTM1 (CKLF like MARVEL transmembrane domain containing 1)
- POU5F2 (POU domain class 5, transcription factor 2)
- NCR1 (natural cytotoxicity triggering receptor 1)
- KIR3DX1 (killer cell immunoglobulin like receptor, three Ig domains X1 (pseudogene))
- DAOA (D-amino acid oxidase activator)
- EXD1 (exonuclease 3'-5' domain containing 1)
- FAM228B (family with sequence similarity 228 member B)
- GJD4 (gap junction protein delta 4)
- SLC35G4 (solute carrier family 35 member G4)
- LYPD4 (LY6/PLAUR domain containing 4)
- HMBOX1 (homeobox containing 1)
- CATSPER4 (cation channel sperm associated 4)
- SHOX (SHOX homeobox)
- DEFB105A (defensin beta 105A)
- NFILZ (NFIL3 like basic leucine zipper)
- TCF4 (transcription factor 4)
- NTMT2 (N-terminal Xaa-Pro-Lys N-methyltransferase 2)
- OR5AP2 (olfactory receptor family 5 subfamily AP member 2)
- OR4K2 (olfactory receptor family 4 subfamily K member 2)
- PLEKHA3 (pleckstrin homology domain containing A3)
- TRIM64C (tripartite motif containing 64C)
- TEX54 (testis expressed 54)
- CD160 (CD160 molecule)
- DUSP19 (dual specificity phosphatase 19)
- SPATA3 (spermatogenesis associated 3)
- GLT6D1 (glycosyltransferase 6 domain containing 1)
- GOLGA6D (golgin A6 family member D)
- DEFB118 (defensin beta 118)
- SPATA31D4 (SPATA31 subfamily D member 4)
- OR5A1 (olfactory receptor family 5 subfamily A member 1)
- ZNF546 (zinc finger protein 546)
- NFIC (nuclear factor I C)
- CRX (cone-rod homeobox)
- SLC35G5 (solute carrier family 35 member G5)
- GOLGA6L2 (golgin A6 family like 2)
- GALNTL5 (polypeptide N-acetylgalactosaminyltransferase like 5)
- GOLGA8F (golgin A8 family member F)
- PPP5D1P (PPP5 tetratricopeptide repeat domain containing 1, pseudogene)
- TMEM225 (transmembrane protein 225)
- OR5C1 (olfactory receptor family 5 subfamily C member 1)
- GOLGA6C (golgin A6 family member C)
- RAMP2 (receptor activity modifying protein 2)
- RBMX2 (RNA binding motif protein X-linked 2)
- SKIDA1 (SKI/DACH domain containing 1)
- CATSPER2 (cation channel sperm associated 2)
- GVQW3 (GVQW motif containing 3)
- TMEM271 (transmembrane protein 271)
- PCDHB1 (protocadherin beta 1)
- TEX51 (testis expressed 51)
- OR5W2 (olfactory receptor family 5 subfamily W member 2)
- STPG2 (sperm tail PG-rich repeat containing 2)
- ZIM3 (zinc finger imprinted 3)
- KPNA5 (karyopherin subunit alpha 5)
- UBE3D (ubiquitin protein ligase E3D)
- AP4S1 (adaptor related protein complex 4 subunit sigma 1)
- C20orf203 (chromosome 20 open reading frame 203)
- OR10K2 (olfactory receptor family 10 subfamily K member 2)
- MINAR2 (membrane integral NOTCH2 associated receptor 2)
- GOLGA6B (golgin A6 family member B)
- SLC19A4P (solute carrier family 19 member 4, pseudogene)
- ATXN3 (ataxin 3)
- SEC14L3 (SEC14 like lipid binding 3)
- TAAR5 (trace amine associated receptor 5)
- OR2AT4 (olfactory receptor family 2 subfamily AT member 4)
- DAND5 (DAN domain BMP antagonist family member 5)
- CST8 (cystatin 8)
- ASB18 (ankyrin repeat and SOCS box containing 18)
- CWF19L2 (CWF19 like cell cycle control factor 2)
- TRIM75 (tripartite motif containing 75)
- SREK1IP1 (SREK1 interacting protein 1)
- NEK5 (NIMA related kinase 5)
- IL23R (interleukin 23 receptor)
- SPATA4 (spermatogenesis associated 4)
- ZNF26 (zinc finger protein 26)
- CYLC2 (cylicin 2)
- GOLGA6A (golgin A6 family member A)
- EBF1 (EBF transcription factor 1)
- GSTT4 (glutathione S-transferase theta 4)
- SLC35G3 (solute carrier family 35 member G3)
- OR9Q1 (olfactory receptor family 9 subfamily Q member 1)
- OR2B3 (olfactory receptor family 2 subfamily B member 3)
- DKKL1 (dickkopf like acrosomal protein 1)
- OR6C65 (olfactory receptor family 6 subfamily C member 65)
- OR6S1 (olfactory receptor family 6 subfamily S member 1)
- SCLT1 (sodium channel and clathrin linker 1)
- CRYGA (crystallin gamma A)
- ZNF442 (zinc finger protein 442)
- DEPDC4 (DEP domain containing 4)
- MSANTD1 (Myb/SANT DNA binding domain containing 1)
- ANKRD30BL (ankyrin repeat domain 30B like)
- PRSS37 (serine protease 37)
- CBLL2 (Cbl proto-oncogene like 2)
- PROP1 (PROP paired-like homeobox 1)
- LPAR4 (lysophosphatidic acid receptor 4)

Gene set: LINC02664
